Set: iron-sulfur cluster assembly (GO:0016226)
Species: Danio rerio
Database: FishEnrichr library GO Biological Process 2018
Set type: genes annotated to a Gene Ontology biological process

Genes (16):
- ciao1 (cytosolic iron-sulfur assembly component 1)
- ciao3 (cytosolic iron-sulfur assembly component 3)
- ciapin1 (cytokine induced apoptosis inhibitor 1)
- fxn (frataxin)
- glrx5 (glutaredoxin 5 homolog (S. cerevisiae))
- iba57 (iron-sulfur cluster assembly factor IBA57)
- isca1 (iron-sulfur cluster assembly 1)
- isca2 (iron-sulfur cluster assembly 2)
- mms19 (MMS19 homolog, cytosolic iron-sulfur assembly component)
- narf (nuclear prelamin A recognition factor)
- nfu1 (NFU1 iron-sulfur cluster scaffold homolog (S. cerevisiae))
- nubp1 (nucleotide binding protein 1 (MinD homolog, E. coli))
- nubp2 (nucleotide binding protein 2 (MinD homolog, E. coli))
- nubpl (nucleotide binding protein-like)
- si:ch211-207k7
- zgc:110319 (zgc:110319)
